AMP metabolic process
Saccharomyces cerevisiae S288C, Gene Ontology annotations

The chemical reactions and pathways involving AMP, adenosine monophosphate.

Identifier: GO:0046033
Synonyms: AMP metabolism
Parent terms: is a purine ribonucleotide metabolic process; is a purine ribonucleoside monophosphate metabolic process
Child terms with annotated genes: AMP biosynthetic process (5)
Aspect: biological process
Evidence codes: IBA biological aspect of ancestor; IEA electronic annotation

Genes annotated directly (3):
- ADK1 (adenylate kinase ADK1): involved in, IEA
- ADK2 (adenylate kinase ADK2): involved in, IBA; IEA
- AMD1 (AMP deaminase): involved in, IBA

Further genes annotated to more specific terms (5):
ADE12, ADE13, ADO1, APT1, APT2
